Organism: Homo sapiens
Source: Harmonizome dataset DGIdb Drug Targets 2026
Set type: drug
Association: protein-drug associations by data aggregation and curation
Measurement: association by data aggregation

Genes (96):
VTI1A, ZFAND3, CAPG, NDRG1, MRPL47, BAHD1, FBN2, SULF2, LRRTM3, GARS1, ARHGAP5, COCH, NKAIN3, SNU13, RAB7A, ACTN1, MCM3AP, METTL8, SPDYA, SYNE2, ACTG1, FGD4, STIM1, PAPPA, ASNS,
SRI, ODC1, RAC2, GSTA1, CYBA, NFIB, NRG3, PNPLA3, ABCB4, RALBP1, MTR, ATF5, CXCL12, IGHMBP2, DOK5, BMP7, TUBA3D, TP73, CPT1A, METTL3, ABCC10, HSPB2, GATA3, XRCC1, TPMT,
CDKN1B, MYCN, MTHFR, VWF, BCR, CP, AFP, NTF3, ABCC3, IL10, TUBB, SLC5A7, NOS3, UGT1A1, FGF2, TUBA4A, NRG1, XDH, ABCC1, MTNR1B, TYMS, TUBB2B, TUBA3C, TUBA1C, TUBA1B,
TUBB8, TUBA3E, TUBB4A, TUBB6, TUBB3, TUBB4B, TUBA1A, FCGR3A, TUBB2A, TUBB1, PDE4D, ABL1, BDNF, TOP2A, PIK3CG, BCL2, ABCB1, PIK3CA, SMAD3, GMNN, AR

Set: VINCRISTINE
A vinca alkaloid that has formula C46H56N4O10. (Chemical Entities of Biological Interest Ontology, CHEBI_28445)
Link: https://dgidb.org/results?searchType=drug&searchTerms=VINCRISTINE
